abdominal 6 lateral campaniform sensillum lc1
Drosophila melanogaster, FlyBase phenotype annotations (phenotypic class, or the anatomical structure affected)

Any abdominal lateral campaniform sensillum lc1 (FBbt:00002855) that is part of some abdominal segment 6 (FBbt:00000027).

Identifier: FBbt:00002861
Synonyms: abdominal 6 lateral sensillum campaniformium lc1
Parent terms: is a abdominal lateral campaniform sensillum lc1; part of larval abdominal segment 6

Genes whose perturbation gives this phenotype (1):
- Nrg (Neuroglian): Nrg<l10> (larval stage, heat sensitive) PMID:9058324
